CTD Gene-Chemical Interactions
Organism: Homo sapiens
Source: Harmonizome
Chemical-gene interactions curated from literature

trimegestone: NCOA1, PGR
2-aminothiophenol: C1S, C4A, C4B
n-propylbenzene: CYP1A1
ethephon: BCHE
3,3'-dichlorobiphenyl: AR, CAT, SOD1, SULT1A1, SULT2A1, TTR
S-Nitrosothiols: MT3
Hydroxytryptophol: SULT1A1, SULT1A3
9-phenanthrol: AR, ESR2
  A phenanthrol that has formula C14H10O. (Chemical Entities of Biological Interest Ontology, CHEBI_28820)
aroclor 1242: AR, GAD1, GAD2, SLC6A3, TH
JHW 015: ALOX5, CNR2, MAPK1, TRPV1
tribulin: MAOA, MAOB
4-androstene-3,17-diol: AR, KLK3, NCOA2
mifobate: SLC15A1
retinylamine: LRAT, RDH12, RDH8, RPE65
olivacine: AHR, CYP1A1, CYP1A2, FMO3
  A carbazole that has formula C17H14N2. (Chemical Entities of Biological Interest Ontology, CHEBI_7767)
methylcholine: LTF
Vidarabine: NR1I2
GYKI 52466: CREB1, HSPA1A
  A benzodiazepine that has formula C17H15N3O2. (Chemical Entities of Biological Interest Ontology, CHEBI_79560)
R 115866: CYP26A1, CYP26B1
Alamethicin: CYCS
rutecarpine: AHR, CAMK1, CYP1A1, CYP1A2, CYP1B1
  A beta-carboline that has formula C18H13N3O. (Chemical Entities of Biological Interest Ontology, CHEBI_8922)
CI 972: PNP
Trihexyphenidyl: APOE, SLC22A2
5-hydroxyindomethacin: PTGDR2
(2E)-decenal: AKR1B1, PTGR1
Guanosine: MAPK1, MAPK3, SLC29A1, SLC29A2, SLC29A3, UPP1
  A purine nucleoside in which guanine is attached to ribofuranose via a beta-N(9)-glycosidic bond. (Chemical Entities of Biological Interest Ontology, CHEBI_16750)
ethion: AR, ESR1, ESR2, NR1I2
  An organic thiophosphate that is S,S'-methanediyl bis[dihydrogen (phosphorodithioate)] in which all the hydroxy groups have been converted to their corresponding ethyl esters respectively. Ethion is an organophosphate insecticide with inhibitory activity towards the enzyme acetylcholinesterase ( EC 3.1.1.7). (Chemical Entities of Biological Interest Ontology, CHEBI_38663)
1,1,1-trichloroethane: CYP2E1, GABRA1, GABRB1, GLRA1, HTR3A
  A member of the class of chloroethanes carrying three chloro substituents at position 1. (Chemical Entities of Biological Interest Ontology, CHEBI_36015)
phenanthridone: AIFM1, CD83, CD86, IL10, IL12B, PARP1
  A member of the class of phenanthridines that is phenanthridine with an oxo substituent at position 6. A poly(ADP-ribose) polymerase (PARP) inhibitor, it has been shown to exhibit immunosuppressive activity. (Chemical Entities of Biological Interest Ontology, CHEBI_75292)
hydroxycamptothecinum: BCL2, BCL2L1
